Organism: Mus musculus
Source: MSigDB 2026.2.Mm, GO biological process

Members (11):
Lhx3 Shh Gata2 Dll4 Nkx2-2 Sox1 Lmo4 Dmrt3 Foxn4 Dbx1 Ascl1

Gene list: GOBP_VENTRAL_SPINAL_CORD_INTERNEURON_DIFFERENTIATION
ventral spinal cord interneuron differentiation
Exact source: GO:0021514
